# PE(20:3(5Z,8Z,11Z)/20:2(11Z,14Z))

Organism: Homo sapiens
Source: Harmonizome dataset HMDB Metabolites of Enzymes
Set type: metabolite
Association: protein-metabolite associations by manual literature curation
Measurement: association by literature curation

Genes (42):
PLA2G5, ATP8A1, ATP10A, PLA2G10, PLA2G2F, SELENOI, ATP8B2, ATP8B3, PLSCR1, ATP10D, ABHD4, PISD, ATP8A2, PLA2G2E, PLSCR4, PLA2G3, PLA2G1B, ATP11A, NAPEPLD, PLA2G4A, PEMT, ATP11B, PLSCR2, PEBP4, PLSCR5,
PLSCR3, PLTP, ATP10B, PLA2G6, ATP8B1, PLD3, PLD2, PLD1, PLA2G4B, ATP8B4, PEBP1, PLA2G12B, CEPT1, ATP11C, PLD4, PLA2G2D, ATP9A

Link: http://www.hmdb.ca/metabolites/HMDB09330
